# abnormal preputial gland morphology

Organism: Mus musculus
Source: Mouse Genome Informatics, Mammalian Phenotype annotations of single-gene genotypes

any structural anomaly of the paired, lobulated, modified sebaceous glands located in the inguinal region adjacent to the penis and vagina, with pheromonal functions in male rodents; in males, the preputial gland empties into the preputial cavity and in females, the preputial (aka clitoral) gland duct empties into the clitoral fossa

Genes whose perturbation gives this phenotype (1):
- Tbrg1 (transforming growth factor beta regulated gene 1): Tbrg1<tm1a(KOMP)Wtsi>/Tbrg1<tm1a(KOMP)Wtsi> PMID:25393878

Further genes annotated to more specific terms (15):
- Apc (APC, WNT signaling pathway regulator)
- Eda (ectodysplasin-A)
- Gata5 (GATA binding protein 5)
- Gnrhr (gonadotropin releasing hormone receptor)
- Hoxd13 (homeobox D13)
- Kiss1 (KiSS-1 metastasis-suppressor)
- Kiss1r (KISS1 receptor)
- Lepr (leptin receptor)
- Mab21l1 (mab-21-like 1)
- Nhlh2 (nescient helix loop helix 2)
- Per2 (period circadian clock 2)
- Ptch1 (patched 1)
- Sgta (small glutamine-rich tetratricopeptide repeat (TPR)-containing, alpha)
- Traf6 (TNF receptor-associated factor 6)
- Uaca (uveal autoantigen with coiled-coil domains and ankyrin repeats)

Identifier: MP:0013329
Parent terms: is a abnormal sebaceous gland morphology; is a abnormal sex gland morphology
Child terms with annotated genes: abnormal male preputial gland morphology (14); abnormal female preputial gland morphology (2)
